Set: methionine-importing complex
Species: Homo sapiens
Database: Enrichr library Jensen COMPARTMENTS
Set type: proteins located in a subcellular compartment
Resource: http://compartments.jensenlab.org/

Genes (13):
EPB41L3, GLYATL1, GOLPH3, KAT2A, KAT2B, LPP, MIR7-3HG, NEDD4L, PGPEP1, PNPT1, PPP1R8, TERF1, TFRC
